GOBP_REGULATORY_NCRNA_PROCESSING
Homo sapiens, MSigDB 2026.2.Hs, GO biological process

regulatory ncRNA processing

Exact source: GO:0070918

Members (70):
TDRD7, SRRT, ZC3H7A, TDRKH, PIWIL3, ZC3H10, NCBP1, TNRC6B, TERT, SNIP1, TDRD9, TUT4, PARN, TARBP2, ADAR, LIN28B, NCBP2, HENMT1, RIPK1, FKBP6, EXD1, METTL14, PRKRA, GPAT2, PUM2,
TNRC6A, STAT3, PUS10, TRIM71, SMAD2, MAEL, TSNAX, TRUB1, TDRD1, TNRC6C, DGCR8, BMP4, TUT7, SMAD3, PIWIL2, AGO4, GTSF1, SRSF3, AGO2, BCDIN3D, DICER1, HNF1A, AGO3, METTL3, TDRD6,
PUM1, MOV10L1, PIWIL4, DDX4, TGFB1, ZC3H7B, SPOUT1, DROSHA, HNRNPA2B1, PIWIL1, SMAD1, HOXB-AS3, LIN28A, PNLDC1, PLD6, TDRD12, AGO1, IL6, TSN, DDX5
